Rbf (Retinoblastoma-family protein)
Drosophila melanogaster, TransmiR v3, ChIP-seq

Level 1: binding at a predicted promoter (14):
dme-mir-306, dme-mir-4980, dme-mir-4918, dme-mir-2495, dme-mir-7, dme-mir-79, dme-mir-4913, dme-mir-967, dme-mir-4970, dme-mir-2497, dme-mir-2489, dme-mir-9b, dme-mir-10404, dme-mir-9c
